Relations of Homo sapiens UTP14A in MSigDB transcription factor motif sets, through Pathway Commons

UTP14A has its expression controlled by MAX; MYC.